# autosomal recessive nonsyndromic deafness 84A

Organism: Mus musculus
Source: Alliance of Genome Resources disease annotations
Evidence codes: IEA electronic annotation

An autosomal recessive nonsyndromic deafness that is characterized by prelingual onset with moderate to profound, progressive hearing loss and has material basis in mutation in the PTPRQ gene on chromosome 12q21.

Associated genes (1):
- Ptprq (protein tyrosine phosphatase receptor type Q): implicated via orthology, IEA based on PTPRQ (Hsa)

Identifier: DOID:0110529
Synonyms: autosomal recessive deafness 84; autosomal recessive deafness 84A; AUTOSOMAL RECESSIVE NONSYNDROMIC HEARING LOSS 84A; DEAFNESS, AUTOSOMAL RECESSIVE 84A, WITH VESTIBULAR DYSFUNCTION; DFNB84; DFNB84A
Parent terms: is a autosomal recessive nonsyndromic deafness
